GDP-Man:Man(3)GlcNAc(2)-PP-Dol alpha-1,2-mannosyltransferase activity
Caenorhabditis elegans, Gene Ontology annotations

Catalysis of the reaction: an alpha-D-Man-(1->3)-[alpha-D-Man-(1->6)]-beta-D-Man-(1->4)-beta-D-GlcNAc-(1->4)-alpha-D-GlcNAc-diphospho-di-trans,poly-cis-dolichol + 2 GDP-alpha-D-mannose = an alpha-D-Man-(1->2)-alpha-D-Man-(1->2)-alpha-D-Man-(1->3)-[alpha-D-Man-(1->6)]-beta-D-Man-(1->4)-beta-D-GlcNAc-(1->4)-alpha-D-GlcNAc-diphospho-di-trans,poly-cis-dolichol + 2 GDP + 2 H+.

Identifier: GO:0004377
Parent terms: is a alpha-1,2-mannosyltransferase activity; is a GlcNAc(2)-PP-Dol mannosyltransferase activity
Aspect: molecular function
Evidence codes: IBA biological aspect of ancestor; IEA electronic annotation; ISS sequence or structural similarity

Genes annotated directly (1):
- algn-11 (GDP-Man:Man(3)GlcNAc(2)-PP-Dol alpha-1,2-mannosyltransferase): enables, IEA; ISS; IBA
